Organism: Homo sapiens
Source: miEAA, NPInter mature

microRNAs (7):
hsa-miR-1224-3p, hsa-miR-125a-3p, hsa-miR-1306-3p, hsa-miR-193b-3p, hsa-miR-339-5p, hsa-miR-4458, hsa-miR-4500

microRNA set: ZNF503-AS2
